Compound: PD081392
Species: Homo sapiens
Database: Probes & Drugs

Targets (4):
- PRKACB (protein kinase cAMP-activated catalytic subunit beta): biochemical pActivity 7.82
- PRKACG (protein kinase cAMP-activated catalytic subunit gamma): biochemical pActivity 7.82
- PRKACA (protein kinase cAMP-activated catalytic subunit alpha): biochemical pActivity 7.82
- AKT1 (AKT serine/threonine kinase 1): biochemical pActivity 9.47
